benzoate transmembrane transporter activity
Pseudomonas aeruginosa PAO1, Gene Ontology annotations

Enables the directed movement of benzoate, the anion of benzoic acid (benzenecarboxylic acid) from one side of a membrane to the other.

Identifier: GO:0042925
Parent terms: is a monocarboxylic acid transmembrane transporter activity; is a xenobiotic transmembrane transporter activity
Aspect: molecular function
Evidence codes: IEA electronic annotation

Genes annotated directly (1):
- PA1651 (transporter): enables, IEA
